nucleolar large rRNA transcription by RNA polymerase I
Arabidopsis thaliana, Gene Ontology annotations

The synthesis of the large ribosomal RNA (rRNA) transcript which encodes several rRNAs, e.g. in mammals 28S, 18S and 5.8S, from a nuclear DNA template transcribed by RNA polymerase I.

Identifier: GO:0042790
Synonyms: transcription of nuclear large rRNA transcript from RNA polymerase I promoter; transcription of nuclear rRNA large Pol I transcript; transcription of nucleolar large rRNA by RNA polymerase I
Parent terms: is a transcription by RNA polymerase I; is a rRNA transcription
Aspect: biological process
Evidence codes: IBA biological aspect of ancestor

Genes annotated directly (2):
- NRPA1 (nuclear RNA polymerase A1): involved in, IBA
- MEE12 (maternal effect embryo arrest 12): involved in, IBA
